Structure: hindlimb (part 1 of 3)
Species: Mus musculus
Database: Alliance of Genome Resources curated wild-type expression
Identifier: EMAPA:17458
Parent terms: is a limb
Child terms with annotated genes: foot (829); leg (1765); hip (78); hindlimb skin (67); hindlimb epithelium (32); hindlimb skeleton (1145); hindlimb musculature (746); hindlimb joint (95); hindlimb mesenchyme (624); ankle (10); hindlimb long bone (1132); hindlimb bone (1147); hindlimb connective tissue (6); hindlimb nerve (6); hindlimb tendon primordium (1); hindlimb tendon (35)
Aspect: anatomical structure
Further genes annotated only to more specific terms: 1675

Genes expressed here (1709):
- 9130024F11Rik: (TS22, RNA in situ) PMID:14681479; (TS22, RNA in situ) PMID:17953485
- Aass (aminoadipate-semialdehyde synthase): (TS22, RNA in situ) PMID:14681479
- Abat (4-aminobutyrate aminotransferase): (TS22, RNA in situ) PMID:14681479
- Abca8b: (TS22, RNA in situ) PMID:14681479
- Abcc4 (ATP-binding cassette, sub-family C member 4): (TS22, RNA in situ) PMID:14681479
- Abcc5: (TS22, RNA in situ) PMID:14681479
- Abcc9: (TS22, RNA in situ) PMID:14681479
- Abcd1: (TS22, RNA in situ) PMID:14681479
- Abcd2: (TS22, RNA in situ) PMID:14681479
- Abcd3: (TS22, RNA in situ) PMID:14681479
- Abcf2: (TS22, RNA in situ) PMID:14681479
- Abcg4: (TS22, RNA in situ) PMID:14681479
- Abl1: (TS22, RNA in situ) PMID:14681479
- Abracl: (TS22, RNA in situ) PMID:14681479
- Acaa1a: (TS22, RNA in situ) PMID:14681479
- Acaa2: (TS22, RNA in situ) PMID:14681479
- Acaca: (TS22, RNA in situ) PMID:14681479
- Acad8: (TS22, RNA in situ) PMID:14681479
- Acad9: (TS22, RNA in situ) PMID:14681479
- Acadl: (TS22, RNA in situ) PMID:14681479
- Acadm: (TS22, RNA in situ) PMID:14681479
- Acadsb: (TS22, RNA in situ) PMID:14681479
- Acan: (TS20, northern) PMID:16169709
- Acat2: (TS22, RNA in situ) PMID:14681479
- Ache: (TS22, RNA in situ) PMID:14681479
- Acly: (TS22, RNA in situ) PMID:14681479
- Aco1 (aconitase 1): (TS22, RNA in situ) PMID:14681479
- Aco2: (TS22, RNA in situ) PMID:14681479
- Acot1: (TS22, RNA in situ) PMID:14681479
- Acot2: (TS22, RNA in situ) PMID:14681479
- Acot3: (TS22, RNA in situ) PMID:14681479
- Acot7: (TS22, RNA in situ) PMID:14681479
- Acox1: (TS22, RNA in situ) PMID:14681479
- Acp1 (acid phosphatase 1, soluble): (TS22, RNA in situ) PMID:14681479
- Acsbg1: (TS22, RNA in situ) PMID:14681479
- Acsl3: (TS22, RNA in situ) PMID:14681479
- Acsl4: (TS22, RNA in situ) PMID:14681479
- Acsl5: (TS22, RNA in situ) PMID:14681479
- Acss1: (TS22, RNA in situ) PMID:14681479
- Acss2: (TS22, RNA in situ) PMID:14681479
- Acta1: (TS21, immunohistochemistry) PMID:1893870; (TS22, RNA in situ) PMID:8404542; 2 more
- Actc1: (TS20, RNA in situ) PMID:8404542; (TS21, RNA in situ) PMID:8404542; 5 more
- Actn2: (TS22, RNA in situ) PMID:14681479; (TS26, western) PMID:28826478
- Actr10 (ARP10 actin-related protein 10): (TS22, RNA in situ) PMID:14681479
- Adamts1: (TS22, RNA in situ) PMID:14681479
- Adamts5: (TS22, RNA in situ) PMID:14681479
- Adamts6: (TS26, RT-PCR) PMID:41399538
- Adar: (TS22, RNA in situ) PMID:14681479
- Adarb2: (TS22, RNA in situ) PMID:14681479
- Adat1: (TS22, RNA in situ) PMID:14681479
- Adcy1 (adenylate cyclase 1): (TS22, RNA in situ) PMID:14681479
- Adcy2: (TS22, RNA in situ) PMID:14681479
- Adcy3 (adenylate cyclase 3): (TS22, RNA in situ) PMID:14681479
- Adcy4: (TS22, RNA in situ) PMID:14681479
- Adcy5: (TS22, RNA in situ) PMID:14681479
- Adcy6: (TS22, RNA in situ) PMID:14681479
- Adcy7: (TS22, RNA in situ) PMID:14681479
- Adcy8: (TS22, RNA in situ) PMID:14681479; (TS22, RNA in situ) PMID:17953485
- Adcy9: (TS22, RNA in situ) PMID:14681479
- Adh4: (TS22, RNA in situ) PMID:14681479
- Adh5: (TS22, RNA in situ) PMID:14681479
- Adh7: (TS22, RNA in situ) PMID:14681479
- Adk: (TS22, RNA in situ) PMID:14681479
- Adsl: (TS22, RNA in situ) PMID:14681479
- Aebp1: (TS22, RNA in situ) PMID:14681479
- Aff1: (TS20, RNA in situ) PMID:9365243
- Aff2: (TS22, RNA in situ) PMID:14681479
- Aff3: (TS22, RNA in situ) PMID:14681479
- Aff4: (TS22, RNA in situ) PMID:14681479
- Agk: (TS22, RNA in situ) PMID:14681479
- Agl: (TS22, RNA in situ) PMID:14681479
- Agpat2: (TS22, RNA in situ) PMID:14681479
- Agpat3: (TS22, RNA in situ) PMID:14681479
- Agtr2: (TS20, RNA in situ) PMID:24288149
- Ahcy: (TS22, RNA in situ) PMID:14681479
- Ahcyl2 (S-adenosylhomocysteine hydrolase-like 2): (TS22, RNA in situ) PMID:14681479
- AI606473: (TS22, RNA in situ) PMID:14681479
- Aimp1: (TS21, RNA in situ) PMID:11232242
- Aire (autoimmune regulator): (TS22, RNA in situ) PMID:14681479
- Ak1: (TS22, RNA in situ) PMID:14681479
- Ak2: (TS22, RNA in situ) PMID:14681479
- Ak3: (TS22, RNA in situ) PMID:14681479
- Ak4: (TS22, RNA in situ) PMID:14681479
- Akap8: (TS22, RNA in situ) PMID:14681479
- Akr1a1: (TS22, RNA in situ) PMID:14681479
- Akr1b1: (TS22, RNA in situ) PMID:14681479
- Akr1b8: (TS22, RNA in situ) PMID:14681479
- Aldh18a1: (TS22, RNA in situ) PMID:14681479
- Aldh1a1: (TS22, RNA in situ) PMID:14681479
- Aldh1a2: (TS21, RNA in situ) PMID:20589901; (TS21, RT-PCR) PMID:23553814; 1 more
- Aldh1a3: (TS22, RNA in situ) PMID:14681479
- Aldh2: (TS22, RNA in situ) PMID:14681479
- Aldh3b2: (TS22, RNA in situ) PMID:14681479
- Aldh4a1: (TS22, RNA in situ) PMID:14681479
- Aldh7a1: (TS22, RNA in situ) PMID:14681479
- Aldoa (aldolase A, fructose-bisphosphate): (TS22, RNA in situ) PMID:14681479
- Aldoc: (TS22, RNA in situ) PMID:14681479
- Alg2: (TS22, RNA in situ) PMID:14681479
- Alk: (TS21, RNA in situ) PMID:16458083; (TS23, immunohistochemistry) PMID:16458083; 5 more
- Alpl: (TS22, RNA in situ) PMID:14681479
- Alx3: (TS22, RNA in situ) PMID:14681479
- Alx4: (TS20, RNA in situ) PMID:9778501; (TS22, RNA in situ) PMID:14681479
- Ano1: (TS22, RNA in situ) PMID:14681479
- Anp32a: (TS22, RNA in situ) PMID:14681479
- Anpep: (TS22, RNA in situ) PMID:14681479
- Anxa11: (TS22, RNA in situ) PMID:14681479
- Ap2b1: (TS22, RNA in situ) PMID:14681479
- Ap2m1: (TS22, RNA in situ) PMID:14681479
- Ap4e1: (TS28, knock-in reporter) PMID:24194600
- Apba2: (TS22, RNA in situ) PMID:14681479
- Apbb1: (TS22, RNA in situ) PMID:14681479
- Apobec3: (TS22, RNA in situ) PMID:14681479
- Apoe: (TS22, RNA in situ) PMID:14681479
- App: (TS22, RNA in situ) PMID:14681479
- Aprt: (TS22, RNA in situ) PMID:14681479
- Arf3 (ARF GTPase 3): (TS22, RNA in situ) PMID:14681479
- Arf4: (TS23, RNA in situ) PMID:21267068
- Arg2: (TS22, RNA in situ) PMID:14681479
- Arhgap11a: (TS22, RNA in situ) PMID:14681479
- Arhgap5 (Rho GTPase activating protein 5): (TS22, RNA in situ) PMID:17953485; (TS22, RNA in situ) PMID:14681479
- Arid1a (AT-rich interaction domain 1A): (TS22, RNA in situ) PMID:14681479; (TS20, RNA in situ) PMID:11318604
- Arid1b: (TS22, RNA in situ) PMID:14681479
- Art1: (TS22, RNA in situ) PMID:14681479
- Art4: (TS22, RNA in situ) PMID:14681479
- Art5: (TS22, RNA in situ) PMID:14681479; (TS23, RNA in situ) PMID:21267068
- Arx: (TS22, RNA in situ) PMID:14681479; (TS22, RNA in situ) PMID:17953485
- Asb4: (TS22, RNA in situ) PMID:14681479
- Ascl2: (TS25, RT-PCR) PMID:27993983; (TS22, RNA in situ) PMID:14681479; 3 more
- Asl: (TS22, RNA in situ) PMID:14681479
- Asns: (TS22, RNA in situ) PMID:14681479
- Ass1: (TS22, RNA in situ) PMID:14681479
- Atf2: (TS28, knock-in reporter) PMID:24194600
- Atf5: (TS20, RT-PCR) PMID:19712269
- Atf6b: (TS22, RNA in situ) PMID:14681479
- Atm: (TS22, RNA in situ) PMID:14681479
- Atp1a1 (ATPase, Na+/K+ transporting, alpha 1 polypeptide): (TS22, RNA in situ) PMID:14681479
- Atp1a2: (TS22, RNA in situ) PMID:14681479; (TS23, RNA in situ) PMID:21267068
- Atp2b1: (TS22, RNA in situ) PMID:14681479
- Atp2b3 (ATPase, Ca++ transporting, plasma membrane 3): (TS22, RNA in situ) PMID:14681479
- Atp5f1a: (TS22, RNA in situ) PMID:14681479
- Atp5f1b: (TS22, RNA in situ) PMID:14681479
- Atp5f1c: (TS22, RNA in situ) PMID:14681479
- Atp5f1d (ATP synthase F1 subunit delta): (TS22, RNA in situ) PMID:14681479
- Atp5mc2: (TS22, RNA in situ) PMID:14681479
- Atp5mc3: (TS22, RNA in situ) PMID:14681479
- Atp5pb: (TS22, RNA in situ) PMID:14681479
- Atp5pd: (TS22, RNA in situ) PMID:14681479
- Atp5pf: (TS22, RNA in situ) PMID:14681479
- Atp6v0a1: (TS22, RNA in situ) PMID:14681479
- Atp6v0a2: (TS22, RNA in situ) PMID:14681479
- Atp6v0a4: (TS22, RNA in situ) PMID:14681479; (TS28, knock-in reporter) PMID:24194600
- Atp6v0c: (TS22, RNA in situ) PMID:14681479
- Atp6v0d2: (TS22, RNA in situ) PMID:14681479
- Atp6v1a: (TS22, RNA in situ) PMID:14681479
- Atp6v1b1: (TS23, RNA in situ) PMID:21267068
- Atp6v1b2: (TS22, RNA in situ) PMID:14681479
- Atp6v1d: (TS22, RNA in situ) PMID:14681479
- Atp7b (ATPase, copper transporting, beta polypeptide): (TS22, RNA in situ) PMID:14681479
- Atp8a1 (ATPase phospholipid transporting 8A1): (TS22, RNA in situ) PMID:14681479
- Atrx: (TS22, RNA in situ) PMID:14681479
- Aurkaip1: (TS22, RNA in situ) PMID:14681479
- Aurkb: (TS22, RNA in situ) PMID:14681479
- Auts2: (TS22, RNA in situ) PMID:14681479
- Avp: (TS22, RNA in situ) PMID:17953485; (TS22, RNA in situ) PMID:14681479
- Avpi1: (TS28, knock-in reporter) PMID:24194600
- Azin2: (TS22, RNA in situ) PMID:14681479
- B3galt2: (TS22, RNA in situ) PMID:14681479
- B4galt6: (TS22, RNA in situ) PMID:14681479
- Bace2: (TS22, RNA in situ) PMID:14681479
- Bach1: (TS22, RNA in situ) PMID:14681479
- Bambi: (TS23, RNA in situ) PMID:11165491; (TS22, RNA in situ) PMID:14681479; 2 more
- Barx1: (TS21, RNA in situ) PMID:7669690
- Bcan: (TS22, RNA in situ) PMID:17953485; (TS22, RNA in situ) PMID:14681479
- Bcat1: (TS22, RNA in situ) PMID:14681479
- Bcat2: (TS22, RNA in situ) PMID:14681479
- Bckdha: (TS22, RNA in situ) PMID:14681479
- Bckdhb: (TS22, RNA in situ) PMID:14681479
- Bcl2: (TS22, immunohistochemistry) PMID:8030757
- Bco1: (TS22, RNA in situ) PMID:14681479
- Bdh2: (TS22, RNA in situ) PMID:14681479
- Bdnf: (TS22, RNA in situ) PMID:17953485; (TS22, RNA in situ) PMID:14681479
- Bdp1: (TS22, RNA in situ) PMID:14681479
- Bex1: (TS27, immunohistochemistry) PMID:26586200
- Bhlhe22 (basic helix-loop-helix family, member e22): (TS22, RNA in situ) PMID:14681479
- Bicral: (TS22, RNA in situ) PMID:14681479
- Birc5: (TS22, RNA in situ) PMID:14681479
- Bmi1: (TS22, RNA in situ) PMID:14681479
- Bmp2: (TS22, northern) PMID:10684250; (TS21, RNA in situ) PMID:26813283; 2 more
- Bmp4: (TS21, RNA in situ) PMID:26813283; (TS22, RNA in situ) PMID:14681479; 1 more
- Bmp5: (TS20, RT-PCR) PMID:16059910
- Bmp7: (TS21, RNA in situ) PMID:26813283; (TS21, RT-PCR) PMID:26813283; 1 more
- Bmpr1a (bone morphogenetic protein receptor, type 1A): (TS21, RT-PCR) PMID:26813283; (TS22, RNA in situ) PMID:14681479
- Bmpr2: (TS21, RT-PCR) PMID:26813283
- Bnip3l: (TS22, RNA in situ) PMID:14681479
- Bod1l (biorientation of chromosomes in cell division 1-like): (TS20, RNA in situ) PMID:31169497; (TS21, RNA in situ) PMID:31169497
- Brwd1: (TS22, RNA in situ) PMID:14681479
- Btbd3: (TS28, knock-in reporter) PMID:24194600
- Btf3: (TS22, RNA in situ) PMID:14681479
- Btf3l4: (TS22, RNA in situ) PMID:14681479
- Btg3: (TS22, RNA in situ) PMID:14681479
- Bub1 (BUB1, mitotic checkpoint serine/threonine kinase): (TS22, RNA in situ) PMID:14681479
- Bub1b: (TS22, RNA in situ) PMID:14681479
- C1galt1: (TS22, RNA in situ) PMID:14681479
- Ca1: (TS22, RNA in situ) PMID:14681479
- Ca10: (TS22, RNA in situ) PMID:14681479
- Ca11: (TS22, RNA in situ) PMID:14681479
- Ca12: (TS22, RNA in situ) PMID:14681479
- Ca13: (TS22, RNA in situ) PMID:14681479
- Ca14: (TS22, RNA in situ) PMID:14681479
- Ca15: (TS22, RNA in situ) PMID:14681479
- Ca2: (TS22, RNA in situ) PMID:14681479
- Ca3: (TS22, RNA in situ) PMID:14681479
- Ca8: (TS22, RNA in situ) PMID:14681479
- Cacna1c: (TS20, immunohistochemistry) PMID:31591237
- Cad: (TS22, RNA in situ) PMID:14681479
- Calb1: (TS22, RNA in situ) PMID:14681479; (TS22, RNA in situ) PMID:17953485
- Calb2: (TS22, RNA in situ) PMID:14681479; (TS22, RNA in situ) PMID:17953485
- Calcb (calcitonin-related polypeptide, beta): (TS22, RNA in situ) PMID:14681479
- Calm1: (TS22, RNA in situ) PMID:14681479
- Calm2: (TS22, RNA in situ) PMID:14681479
- Calm3: (TS22, RNA in situ) PMID:14681479
- Camk2g: (TS22, RNA in situ) PMID:14681479
- Cant1 (calcium activated nucleotidase 1): (TS22, RNA in situ) PMID:14681479
- Cars1: (TS22, RNA in situ) PMID:14681479
- Cask: (TS22, RNA in situ) PMID:14681479
- Casp3: (TS21, immunohistochemistry) PMID:26813283
- Cbfb: (TS22, RNA in situ) PMID:14681479
- Cbln1: (TS20, RT-PCR) PMID:16059910
- Cbln2: (TS21, RNA in situ) PMID:20589901
- Cbln4: (TS21, RNA in situ) PMID:20589901
- Cbr1: (TS22, RNA in situ) PMID:14681479
- Cbr3 (carbonyl reductase 3): (TS22, RNA in situ) PMID:14681479
- Cbx1: (TS22, RNA in situ) PMID:14681479
- Cbx5: (TS22, RNA in situ) PMID:14681479
- Ccdc88a: (TS21, RNA in situ) PMID:15882442
- Cck: (TS20, knock-in reporter) PMID:24194600
- Ccn1: (TS22, RNA in situ) PMID:14681479
- Ccn3: (TS22, RNA in situ) PMID:14681479
- Ccnd2: (TS22, RNA in situ) PMID:14681479
- Ccnl2 (cyclin L2): (TS22, RNA in situ) PMID:14681479
- Cd34: (TS21, immunohistochemistry) PMID:7528578
- Cd38: (TS22, RNA in situ) PMID:14681479
- Cd40: (TS20, RT-PCR) PMID:31488565; (TS22, RT-PCR) PMID:31488565; 1 more
- Cd40lg: (TS21, RT-PCR) PMID:31488565; (TS20, RT-PCR) PMID:31488565; 1 more
- Cd44: (TS20, immunohistochemistry) PMID:7507029
- Cd81: (TS22, RNA in situ) PMID:14681479
- Cda: (TS22, RNA in situ) PMID:14681479
- Cdc14a: (TS22, RNA in situ) PMID:14681479
- Cdca5: (TS22, RNA in situ) PMID:14681479
- Cdca7: (TS22, RNA in situ) PMID:14681479
- Cdh1: (TS22, RNA in situ) PMID:14681479
- Cdh10: (TS22, RNA in situ) PMID:14681479
- Cdh11: (TS22, RNA in situ) PMID:14681479
- Cdh13: (TS22, RNA in situ) PMID:14681479; (TS22, RNA in situ) PMID:17953485
- Cdh15: (TS20, RNA in situ) PMID:9675053; (TS22, RNA in situ) PMID:14681479
- Cdh19: (TS22, RNA in situ) PMID:14681479
- Cdh2: (TS23, RNA in situ) PMID:21267068; (TS22, RNA in situ) PMID:14681479
- Cdh20: (TS22, RNA in situ) PMID:14681479
- Cdh3: (TS22, RNA in situ) PMID:14681479
- Cdh4: (TS22, RNA in situ) PMID:14681479
- Cdh5: (TS22, RNA in situ) PMID:14681479
- Cdh6: (TS22, RNA in situ) PMID:14681479
- Cdh8: (TS22, RNA in situ) PMID:14681479; (TS22, RNA in situ) PMID:17953485
- Cdh9: (TS22, RNA in situ) PMID:14681479
- Cdk1 (cyclin dependent kinase 1): (TS22, RNA in situ) PMID:14681479
- Cdk14: (TS22, RNA in situ) PMID:14681479
- Cdk2: (TS22, RNA in situ) PMID:14681479
- Cdk4: (TS22, RNA in situ) PMID:14681479
- Cdk5: (TS22, RNA in situ) PMID:14681479
- Cdk5r1: (TS22, RNA in situ) PMID:14681479
- Cdkn1a: (TS22, RNA in situ) PMID:14681479
- Cdkn1c: (TS22, RNA in situ) PMID:14681479
- Cdo1: (TS22, RNA in situ) PMID:14681479
- Cdon: (TS24, western) PMID:12620190
- Cds1: (TS22, RNA in situ) PMID:14681479
- Cdx1: (TS20, immunohistochemistry) PMID:7900985
- Cebpb: (TS22, RNA in situ) PMID:14681479
- Celf2: (TS26, western) PMID:28826478
- Cemip2 (cell migration inducing hyaluronidase 2): (TS22, RNA in situ) PMID:14681479; (TS22, RNA in situ) PMID:17953485
- Cenpf: (TS22, RNA in situ) PMID:14681479
- Cep164: (TS20, knock-in reporter) PMID:31990917
- Cer1: (TS22, RNA in situ) PMID:17953485; (TS22, RNA in situ) PMID:14681479
- Cerk: (TS22, RNA in situ) PMID:14681479
- Cfap410 (cilia and flagella associated protein 410): (TS22, RNA in situ) PMID:14681479
- Chaf1b: (TS22, RNA in situ) PMID:14681479
- Chd2: (TS22, RNA in situ) PMID:14681479
- Chd7: (TS20, knock-in reporter) PMID:17334657
- Chdh: (TS22, RNA in situ) PMID:14681479
- Chi3l1: (TS22, RNA in situ) PMID:14681479
- Chkb: (TS22, RNA in situ) PMID:14681479
- Chodl: (TS22, RNA in situ) PMID:14681479; (TS20, RT-PCR) PMID:16059910
- Chrd: (TS21, RNA in situ) PMID:10767089; (TS22, RNA in situ) PMID:14681479
- Chrm3: (TS22, RNA in situ) PMID:14681479
- Chrm4: (TS22, RNA in situ) PMID:14681479
- Chrna4: (TS22, RNA in situ) PMID:14681479; (TS22, RNA in situ) PMID:17953485
- Chrnb2: (TS22, RNA in situ) PMID:14681479
- Chst1: (TS22, RNA in situ) PMID:14681479
- Chst11 (carbohydrate sulfotransferase 11): (TS22, RNA in situ) PMID:14681479
- Chst15: (TS22, RNA in situ) PMID:14681479
- Chst2: (TS22, RNA in situ) PMID:14681479
- Chst5 (carbohydrate sulfotransferase 5): (TS22, RNA in situ) PMID:14681479
- Cited1: (TS20, RNA in situ) PMID:9533950
- Cited2: (TS22, RNA in situ) PMID:14681479
- Ckb: (TS22, RT-PCR) PMID:16894625; (TS22, RNA in situ) PMID:14681479
- Ckmt1: (TS22, RNA in situ) PMID:14681479
- Cldn1: (TS20, RT-PCR) PMID:18648642
- Clmn: (TS23, RNA in situ) PMID:21267068
- Clock: (TS22, RNA in situ) PMID:14681479
- Clu: (TS22, RNA in situ) PMID:14681479
- Clybl: (TS22, RNA in situ) PMID:14681479
- Cmas: (TS22, RNA in situ) PMID:14681479
- Cnih1: (TS22, RNA in situ) PMID:14681479
- Cnih2 (cornichon family AMPA receptor auxiliary protein 2): (TS22, RNA in situ) PMID:14681479
- Cnih3: (TS22, RNA in situ) PMID:14681479
- Cnot1: (TS22, RNA in situ) PMID:14681479
- Cnot6: (TS22, RNA in situ) PMID:14681479
- Cnpy4: (TS20, RNA in situ) PMID:35504891
- Cnr1: (TS22, RNA in situ) PMID:14681479
- Cntn1: (TS22, RNA in situ) PMID:14681479
- Cntn3 (contactin 3): (TS22, RNA in situ) PMID:14681479
- Col10a1: (TS23, RT-PCR) PMID:32928505; (TS22, RNA in situ) PMID:20440000
- Col18a1: (TS22, RNA in situ) PMID:14681479
- Col1a2: (TS21, northern) PMID:10684250
- Col2a1: (TS23, RT-PCR) PMID:32928505; (TS22, northern) PMID:10684250; 6 more
- Col4a1: (TS22, RNA in situ) PMID:14681479
- Col6a1: (TS22, RNA in situ) PMID:14681479
- Commd1: (TS21, RNA in situ) PMID:17371845
- Comt: (TS22, RNA in situ) PMID:14681479
- Copg1: (TS22, RNA in situ) PMID:14681479
- Cops2: (TS22, RNA in situ) PMID:14681479
- Cox4i1: (TS22, RNA in situ) PMID:14681479
- Cox5a: (TS26, RT-PCR) PMID:22351927
- Cox5b: (TS22, RNA in situ) PMID:14681479
- Cox5b-ps: (TS22, RNA in situ) PMID:14681479
- Cox6a1 (cytochrome c oxidase subunit 6A1): (TS22, RNA in situ) PMID:14681479
- Cox6a2: (TS22, RNA in situ) PMID:14681479
- Cox6c: (TS22, RNA in situ) PMID:14681479
- Cox7c: (TS22, RNA in situ) PMID:14681479
- Coxfa4: (TS22, RNA in situ) PMID:14681479
- Cpd: (TS22, RNA in situ) PMID:14681479
- Cpe: (TS22, RNA in situ) PMID:14681479
- Cpt1a: (TS22, RNA in situ) PMID:14681479
- Cpt1c: (TS22, RNA in situ) PMID:14681479
- Cpt2: (TS22, RNA in situ) PMID:14681479
- Cpxm1: (TS22, RNA in situ) PMID:14681479
- Cpz: (TS22, RNA in situ) PMID:14681479
- Crabp1: (TS22, RNA in situ) PMID:14681479; (TS21, RNA in situ) PMID:1966045; 1 more
- Crabp2: (TS22, RNase protection) PMID:1334737; (TS21, RNA in situ) PMID:1333403
- Crat: (TS22, RNA in situ) PMID:14681479
- Crb1: (TS22, RNA in situ) PMID:14681479
- Crls1: (TS22, RNA in situ) PMID:14681479
- Crtc2: (TS22, RNA in situ) PMID:14681479
- Cry2: (TS22, RNA in situ) PMID:14681479
- Cryab: (TS23, RNA in situ) PMID:21267068
- Cryzl1: (TS22, RNA in situ) PMID:14681479
- Cs: (TS22, RNA in situ) PMID:14681479
- Csgalnact1: (TS22, RNA in situ) PMID:14681479
- Csl: (TS22, RNA in situ) PMID:14681479
- Csnk2a1: (TS22, RNA in situ) PMID:14681479
- Csnk2a2: (TS22, RNA in situ) PMID:14681479
- Csrp1: (TS22, RNA in situ) PMID:14681479
- Cstb: (TS22, RNA in situ) PMID:14681479
- Cth: (TS22, RNA in situ) PMID:14681479
- Ctnna1: (TS22, RNA in situ) PMID:14681479
- Ctnna2: (TS22, RNA in situ) PMID:14681479
- Ctnnb1: (TS22, RNA in situ) PMID:14681479
- Ctps1: (TS22, RNA in situ) PMID:14681479
- Ctps2: (TS22, RNA in situ) PMID:14681479
- Ctsa: (TS22, RNA in situ) PMID:14681479
- Ctse: (TS23, RNA in situ) PMID:21267068
- Cul4a: (TS28, knock-in reporter) PMID:24194600
- Cux1: (TS22, RNA in situ) PMID:14681479
- Cxcl12: (TS22, RNA in situ) PMID:14681479
- Cyc1: (TS22, RNA in situ) PMID:14681479
- Cycs: (TS26, RT-PCR) PMID:22351927
- Cyp26a1: (TS22, RNA in situ) PMID:14681479
- Cyp26b1: (TS22, RNA in situ) PMID:14681479
- Cyp2b19: (TS22, RNA in situ) PMID:14681479
- Cyp2j6: (TS22, RNA in situ) PMID:14681479
- Cyp39a1: (TS22, RNA in situ) PMID:14681479
- Cyp3a11: (TS22, RNA in situ) PMID:14681479
- Cyp4f13 (cytochrome P450, family 4, subfamily f, polypeptide 13): (TS22, RNA in situ) PMID:14681479
- Cyp51: (TS22, RNA in situ) PMID:14681479
- Cyp7b1: (TS22, RNA in situ) PMID:14681479
- D16Ertd472e: (TS22, RNA in situ) PMID:14681479
- Dab1: (TS22, RNA in situ) PMID:14681479
- Dach1: (TS20, RNA in situ) PMID:9651501; (TS20, RNA in situ) PMID:11025202
- Dad1: (TS22, RNA in situ) PMID:14681479
- Dars1: (TS22, RNA in situ) PMID:14681479
- Dazap1: (TS22, RNA in situ) PMID:14681479
- Dbn1: (TS20, knock-in reporter) PMID:24194600
- Dbt (dihydrolipoamide branched chain transacylase E2): (TS22, RNA in situ) PMID:14681479
- Dbx2: (TS22, RNA in situ) PMID:14681479
- Dclk2: (TS22, RNA in situ) PMID:14681479
- Dcn: (TS22, RNA in situ) PMID:14681479
- Dct: (TS20, RNA in situ) PMID:7536655; (TS22, RNA in situ) PMID:14681479
- Dctd: (TS22, RNA in situ) PMID:14681479
- Dctn2: (TS20, knock-in reporter) PMID:24194600; (TS28, knock-in reporter) PMID:24194600
- Ddah2 (DDAH family member 2, ADMA independent): (TS22, RNA in situ) PMID:14681479
- Ddc: (TS22, RNA in situ) PMID:14681479
- Ddost: (TS22, RNA in situ) PMID:14681479
- Ddrgk1: (TS28, knock-in reporter) PMID:24194600
- Ddx3x: (TS22, RNA in situ) PMID:14681479
- Ddx5: (TS22, RNA in situ) PMID:14681479
- Degs1 (delta 4-desaturase, sphingolipid 1): (TS22, RNA in situ) PMID:14681479
- Des (desmin): (TS26, western) PMID:30695685
- Dgat2: (TS22, RNA in situ) PMID:14681479
- Dgkg: (TS22, RNA in situ) PMID:14681479
- Dhfr (dihydrofolate reductase): (TS22, RNA in situ) PMID:14681479
- Dhrs3: (TS22, RNA in situ) PMID:14681479; (TS24, RNA in situ) PMID:9853961
- Dicer1: (TS22, RNA in situ) PMID:14681479
- Dip2a: (TS22, RNA in situ) PMID:14681479; (TS20, knock-in reporter) PMID:26605542; 1 more
- Dkk1: (TS22, RNA in situ) PMID:14681479; (TS20, RNA in situ) PMID:20144607
- Dkk2 (dickkopf WNT signaling pathway inhibitor 2): (TS22, RNA in situ) PMID:14681479
- Dkk3: (TS22, RNA in situ) PMID:14681479
- Dkk4: (TS22, RNA in situ) PMID:14681479
- Dld (dihydrolipoamide dehydrogenase): (TS22, RNA in situ) PMID:14681479
- Dlk1 (delta like non-canonical Notch ligand 1): (TS22, RNA in situ) PMID:14681479
- Dll1: (TS22, RNA in situ) PMID:14681479
- Dlst (dihydrolipoamide S-succinyltransferase): (TS22, RNA in situ) PMID:14681479
- Dlx1: (TS22, RNA in situ) PMID:14681479
- Dlx2: (TS22, RNA in situ) PMID:14681479
- Dlx3: (TS22, RNA in situ) PMID:14681479
- Dlx5: (TS22, RNA in situ) PMID:12112878; (TS22, RNA in situ) PMID:14681479
- Dlx6: (TS22, RNA in situ) PMID:14681479
- Dmbx1: (TS22, RNA in situ) PMID:14681479; (TS22, RNA in situ) PMID:17953485
- Dmrt2: (TS21, RNA in situ) PMID:20589901
- Dmrta2: (TS22, RNA in situ) PMID:14681479
- Dnajb9: (TS22, RNA in situ) PMID:14681479
- Dnajc16: (TS22, RNA in situ) PMID:14681479
- Dnm3os (dynamin 3, opposite strand): (TS21, knock-in reporter) PMID:18985749; (TS20, RNA in situ) PMID:15885504
- Dnmt1: (TS22, RNA in situ) PMID:14681479
- Dnmt3b (DNA methyltransferase 3B): (TS22, RNA in situ) PMID:14681479
- Dnmt3l: (TS22, RNA in situ) PMID:14681479
- Dock6: (TS20, RNA in situ) PMID:21820096; (TS21, RNA in situ) PMID:21820096
- Donson: (TS22, RNA in situ) PMID:28630177
- Dpf2: (TS22, RNA in situ) PMID:14681479
- Dpyd: (TS22, RNA in situ) PMID:14681479
- Dpysl3 (dihydropyrimidinase-like 3): (TS22, RNA in situ) PMID:14681479
- Dpysl4 (dihydropyrimidinase-like 4): (TS22, RNA in situ) PMID:14681479
- Drd1 (dopamine receptor D1): (TS22, RNA in situ) PMID:14681479
- Drd2: (TS22, RNA in situ) PMID:14681479
- Dscam: (TS22, RNA in situ) PMID:11237714
- Dtx1: (TS22, RNA in situ) PMID:17953485; (TS22, RNA in situ) PMID:14681479
- Dtymk: (TS22, RNA in situ) PMID:14681479
- Dusp1: (TS22, RNA in situ) PMID:14681479
- Dusp10: (TS22, RNA in situ) PMID:14681479
- Dusp14: (TS22, RNA in situ) PMID:14681479
- Dusp16: (TS22, RNA in situ) PMID:14681479
- Dusp22: (TS22, RNA in situ) PMID:14681479
- Dusp6: (TS21, RT-PCR) PMID:26813283; (TS21, RNA in situ) PMID:12128234
- Dusp7: (TS22, RNA in situ) PMID:14681479
- Dusp9: (TS22, RNA in situ) PMID:14681479
- E2f3: (TS22, RNA in situ) PMID:14681479
- E2f4: (TS22, RNA in situ) PMID:14681479
- E2f6: (TS22, RNA in situ) PMID:14681479
- E4f1: (TS22, RNA in situ) PMID:14681479
- Ebf1: (TS22, RNA in situ) PMID:14681479
- Echdc2: (TS22, RNA in situ) PMID:14681479
- Echs1: (TS22, RNA in situ) PMID:14681479
- Eci2 (enoyl-Coenzyme A delta isomerase 2): (TS22, RNA in situ) PMID:14681479; (TS28, knock-in reporter) PMID:24194600
- Efna1: (TS20, RNA in situ) PMID:8903354; (TS22, RNA in situ) PMID:14681479
- Efna2: (TS22, RNA in situ) PMID:14681479
- Efna3: (TS22, RNA in situ) PMID:14681479
- Efna4: (TS20, RNA in situ) PMID:8903354
- Efna5: (TS22, RNA in situ) PMID:14681479
- Efnb1: (TS20, RNA in situ) PMID:8903354; (TS22, RNA in situ) PMID:14681479
- Efnb3: (TS22, RNA in situ) PMID:14681479; (TS22, RNA in situ) PMID:17953485
- Egfl6: (TS22, RNA in situ) PMID:11044626
- Ehhadh: (TS22, RNA in situ) PMID:14681479
- Ehmt2: (TS22, RNA in situ) PMID:14681479
- Elf1: (TS22, RNA in situ) PMID:14681479
- Elf2: (TS22, RNA in situ) PMID:14681479
- Elf4: (TS22, RNA in situ) PMID:14681479
- Elk1: (TS22, RNA in situ) PMID:14681479
- Elk3: (TS22, RNA in situ) PMID:14681479
- Elovl5: (TS22, RNA in situ) PMID:14681479
- Elovl6: (TS22, RNA in situ) PMID:14681479
- Emilin3: (TS22, RNA in situ) PMID:22334695
- Enc1: (TS22, RNA in situ) PMID:14681479
- Eno1 (enolase 1, alpha non-neuron): (TS22, RNA in situ) PMID:14681479
- Eno2 (enolase 2, gamma neuronal): (TS22, RNA in situ) PMID:14681479
- Eno3: (TS22, RNA in situ) PMID:14681479
- Enpp1: (TS22, RNA in situ) PMID:14681479
- Enpp2: (TS22, RNA in situ) PMID:14681479; (TS24, RNA in situ) PMID:9853961
- Entpd1: (TS22, RNA in situ) PMID:14681479
- Entpd3: (TS22, RNA in situ) PMID:14681479
- Entpd4: (TS22, RNA in situ) PMID:14681479
- Entpd6: (TS22, RNA in situ) PMID:14681479
- Eomes: (TS22, RNA in situ) PMID:17953485; (TS22, RNA in situ) PMID:14681479
- Epcam: (TS22, RNA in situ) PMID:14681479
- Epha3: (TS22, RNA in situ) PMID:14681479; (TS20, RNA in situ) PMID:23749471
- Epha4: (TS22, RNA in situ) PMID:14681479
- Epha5: (TS21, knock-in reporter) PMID:19326470; (TS23, knock-in reporter) PMID:19326470
- Epha7: (TS22, RNA in situ) PMID:14681479
- Ephb1: (TS22, RNA in situ) PMID:14681479
- Ephb2: (TS22, RNA in situ) PMID:14681479
- Ephb6: (TS22, RNA in situ) PMID:14681479
- Ephx1: (TS22, RNA in situ) PMID:14681479
- Eps8l3: (TS22, RNA in situ) PMID:14681479
- Erbb4: (TS20, RT-PCR) PMID:33369884
- Erc2: (TS23, RNA in situ) PMID:21267068
- Erg: (TS22, RNA in situ) PMID:14681479
- Erh: (TS22, RNA in situ) PMID:14681479
- Esco2: (TS22, RNA in situ) PMID:14681479
- Esd: (TS22, RNA in situ) PMID:14681479
- Espl1: (TS22, RNA in situ) PMID:14681479
- Esr1 (estrogen receptor 1 (alpha)): (TS22, RNA in situ) PMID:14681479
- Etfdh: (TS22, RNA in situ) PMID:14681479
- Ets1: (TS22, RNA in situ) PMID:14681479
- Ets2: (TS20, RNA in situ) PMID:12128217; (TS21, RNA in situ) PMID:12128217; 1 more
- Etv6: (TS22, RNA in situ) PMID:14681479
- Eva1c: (TS22, RNA in situ) PMID:14681479
- Evx1 (even-skipped homeobox 1): (TS20, RNA in situ) PMID:15509224
- Evx2: (TS21, RT-PCR) PMID:21637793
- Ext1: (TS22, RNA in situ) PMID:14681479
- Extl1: (TS22, RNA in situ) PMID:14681479
- Extl3: (TS22, RNA in situ) PMID:14681479
- Ezr: (TS22, RNA in situ) PMID:14681479
- F13a1: (TS22, RNA in situ) PMID:14681479
- Fabp3: (TS22, RNA in situ) PMID:14681479
- Fads1: (TS22, RNA in situ) PMID:14681479
- Fah: (TS22, RNA in situ) PMID:14681479
- Fam114a2: (TS22, RNA in situ) PMID:14681479
- Fars2: (TS22, RNA in situ) PMID:14681479
- Farsb: (TS22, RNA in situ) PMID:14681479
- Fasn: (TS22, RNA in situ) PMID:14681479
- Fdps: (TS22, RNA in situ) PMID:14681479
- Fech: (TS22, RNA in situ) PMID:14681479
- Fgf1: (TS22, RNA in situ) PMID:14681479
- Fgf10: (TS22, RNA in situ) PMID:14681479
- Fgf11 (fibroblast growth factor 11): (TS22, RNA in situ) PMID:14681479
- Fgf12: (TS20, RNA in situ) PMID:9232594; (TS22, RNA in situ) PMID:14681479
- Fgf13: (TS22, RNA in situ) PMID:14681479
- Fgf14: (TS22, RNA in situ) PMID:17953485; (TS22, RNA in situ) PMID:14681479
- Fgf18: (TS22, RNA in situ) PMID:14681479
- Fgf2: (TS22, RT-PCR) PMID:1374351; (TS22, RNA in situ) PMID:14681479; 1 more
- Fgf20: (TS22, RNA in situ) PMID:14681479
- Fgf21 (fibroblast growth factor 21): (TS22, RNA in situ) PMID:14681479
- Fgf5: (TS22, RNA in situ) PMID:14681479
- Fgf6: (TS22, RNA in situ) PMID:8223280; (TS22, RNA in situ) PMID:14681479
- Fgf7: (TS22, RNA in situ) PMID:14681479
- Fgf8 (fibroblast growth factor 8): (TS21, RT-PCR) PMID:26813283; (TS20, RNA in situ) PMID:10518490; 1 more
- Fgf9: (TS22, RNA in situ) PMID:14681479
- Fgfr1: (TS22, RNA in situ) PMID:14681479
- Fgfr2: (TS22, RNA in situ) PMID:14681479
- Fgfr3: (TS22, RNA in situ) PMID:14681479
- Fgfr4: (TS22, RNA in situ) PMID:14681479
- Fh1: (TS22, RNA in situ) PMID:14681479
- Fhl1: (TS22, RNA in situ) PMID:14681479
- Firre: (TS20, RNA in situ) PMID:31723143
- Fkbp3: (TS22, RNA in situ) PMID:14681479
- Flot1: (TS22, RNA in situ) PMID:14681479
- Fmo2: (TS22, RNA in situ) PMID:14681479
- Fndc5 (fibronectin type III domain containing 5): (TS25, northern) PMID:12112469; (TS23, northern) PMID:12112469
- Foxb2: (TS22, RNA in situ) PMID:14681479
- Foxc2: (TS22, RNA in situ) PMID:14681479
- Foxd1: (TS22, RNA in situ) PMID:14681479
- Foxd3: (TS22, RNA in situ) PMID:14681479
- Foxe3: (TS22, RNA in situ) PMID:14681479
- Foxf2: (TS22, RNA in situ) PMID:14681479
- Foxi1: (TS22, RNA in situ) PMID:14681479
- Foxj1: (TS22, RNA in situ) PMID:14681479
- Foxj2: (TS22, RNA in situ) PMID:14681479
- Foxm1: (TS22, RNA in situ) PMID:14681479
- Foxo3: (TS22, RNA in situ) PMID:14681479
- Fras1 (Fraser extracellular matrix complex subunit 1): (TS21, RT-PCR) PMID:26813283
- Frat2: (TS22, RNA in situ) PMID:14681479
- Frk: (TS23, RNA in situ) PMID:21267068
- Frzb: (TS20, RNA in situ) PMID:16059910; (TS22, RNA in situ) PMID:14681479; 2 more
- Fscn1: (TS24, RNA in situ) PMID:15465486
- Fstl1: (TS23, RT-PCR) PMID:33105483
- Fstl3: (TS23, RT-PCR) PMID:33105483
- Fstl5: (TS23, RNA in situ) PMID:33105483; (TS23, RT-PCR) PMID:33105483
- Ftcd: (TS22, RNA in situ) PMID:14681479
- Fth1: (TS22, RNA in situ) PMID:14681479
